Organism: Canis lupus familiaris
Source: miRDB v6.0
Method: targets predicted by MirTarget, scored from 50 to 100; a score above 80 is most likely real

Predicted targets, score 80 to 90 (91):
MMP21, BACH2, BTBD10, ITGB8, CLVS1, TRMT112, PEX7, TMEM33, FAM162A, BTRC, GAPT, LURAP1L, CAAP1, HOMER1, PURB, SF3B1, RBM28, ATOSA, CCDC117, SMAD9, IER3, BCL2L14, ABCC9, ZNRF3, PIKFYVE,
PRKAA2, GRK5, WDR33, BASP1, SULT1C4, CHIC1, MAK, PRKAB1, C34H3orf70, TMEM242, TRIP11, PPP4R4, KRT34, EFEMP1, PPIG, GPC5, CAMK1D, NTM, XPO7, ZMAT4, KAT2A, CEP97, CTXN3, PAN3, ARHGEF38,
SCMH1, FBXW11, HOXD3, ZNF451, ARL13B, UBXN2B, FSD1L, GPR31, SEC24A, SEC16B, SLC5A7, LRRC4C, NEBL, CUL2, DNAJB4, GABPB1, SPP1, DST, GPR155, SYN1, GK5, FGL2, LOC611908, HNRNPK, ANKRD35,
PLEKHA5, FNIP1, PPM1H, SRGAP3, RSPO2, CCDC47, USP37, PRLR, KCNB1, RIMS2, VANGL1, GBA2, GNPNAT1, FBXO16, POGK, TSPYL1

Predicted targets, score 90 to 100 (48):
AASDH, ABCA9, ALDH6A1, ARL6IP5, ARL8B, ARPP19, ATP6V1A, C1H19orf47, C5H11orf87, CA8, CLASP2, CPSF2, DDRGK1, DNAL1, ELK1, FAM135A, GPM6A, HERC3, HNRNPU, HOOK3, HTR5A, HYCC2, ITGB6, KCNJ6, KDM6A,
LIPG, LPP, MFAP3, MGA, MRPL15, NAE1, NELL2, OGN, PDLIM5, RELCH, RFC3, SAMD8, SLC16A6, SMARCAD1, SP1, SPAG9, STX12, TANC2, TENT4B, TEX47, TMEM184C, TMTC4, ZNF148

Transcript models since retired from RefSeq, score 80 or more (289):
XM_005616566, XM_005627870, XM_005636401, XM_545599, XM_005635833, XM_014108699, XM_005640344, XM_536048, XM_005635429, XM_005626388, XM_014110894, XM_014115825, XM_014115830, XM_005637148, XM_539278, XM_005624234, XM_014121147, XM_005626118, XM_005638426, XM_014114121, XM_005631101, XM_014118086, XM_014113275, XM_014119017, XM_014113185,
XM_005619075, XM_014110995, XM_005639343, XM_005639819, XM_005615697, XM_014108905, XM_014107364, XM_005619813, XM_005639210, XM_005623304, XM_005639820, XM_005627846, XM_856117, XM_849125, XM_014118082, XM_014106613, XM_014118155, XM_005628222, XM_014110996, XM_014117079, XM_005636771, XM_005641005, XM_545140, XM_014111002, XM_014118087,
XM_005639714, XM_014108410, XM_005616568, XM_014110781, XM_014118665, XM_014116432, XM_014110660, XM_848173, XM_545302, XM_014118095, XM_856020, XM_005634194, XM_014111039, XM_535608, XM_014108487, XM_005627853, XM_543131, XM_014118566, XM_005631099, XM_005639821, XM_014119454, XM_005623386, XM_003639290, XM_014111001, XM_014115826,
XM_014109467, XM_005639199, XM_532184, XM_014118568, XM_014118569, XM_014110127, XM_014111378, XM_005622571, XM_014111549, XM_014107365, XM_005637087, XM_014119455, XM_005638423, XM_005635435, XM_005634191, XM_014109497, XM_005626383, XM_014111639, XM_014115529, XM_005626385, XM_014115525, XM_005627992, XM_005628862, XM_005635430, XM_005624236,
XM_014115530, XM_014119451, XM_014107363, XM_005639713, XM_005635434, XM_005628594, XM_014117654, XM_014108408, XM_005631925, XM_014115895, XM_014108488, XM_545643, XM_014110895, XM_014122351, XM_014117898, XM_534091, XM_005628591, XM_543810, XM_014106614, XM_014118106, XM_544163, XM_005641207, XM_014111637, XM_014121377, XM_005626389,
XM_005640594, XM_014118558, XM_014115888, XM_014118107, XM_014116660, XM_014120046, XM_014108413, XM_014118510, XM_014118154, XM_014121148, XM_014113758, XM_014119452, XM_005629541, XM_014109424, XM_014116663, XM_014113392, XM_005626382, XM_014111638, XM_014108421, XM_014109423, XM_014110998, XM_005641004, XM_005633758, XM_014110896, XM_005626381,
XM_005627504, XM_014113277, XM_014119453, XM_539574, XM_005632216, XM_014110997, XM_014108486, XM_005640347, XM_005634188, XM_014115526, XM_014113011, XM_005635628, XM_014109914, XM_005619841, XM_005626387, XM_014116396, XM_014112915, XM_005638027, XM_005626384, XM_014108411, XM_014116664, XM_014108412, XM_005629428, XM_005638402, XM_014115528,
XM_005640597, XM_005640290, XM_014115828, XM_014118573, XM_014118570, XM_014108489, XM_005641006, XM_014118574, XM_005637144, XM_005631051, XM_005634193, XM_014115829, XM_005619812, XM_014110999, XM_005634187, XM_005634190, XM_014115732, XM_014106612, XM_014117653, XM_005637134, XM_014118596, XM_014117656, XM_535985, XM_014118820, XM_005628223,
XM_005640494, XM_014108409, XM_005640596, XM_005634192, XM_005624237, XM_014118572, XM_005631100, XM_005641204, XM_005639587, XM_014119018, XM_545633, XM_859741, XM_014110897, XM_856735, XM_005639342, XM_014118564, XM_546506, XM_014115831, XM_014119796, XM_014110079, XM_537442, XM_005638403, XM_014118571, XM_005639207, XM_014118567,
XM_014115827, XM_846266, XM_005624238, XM_856052, XM_014115824, XM_005639818, XM_005634195, XM_005637142, XM_005623010, XM_014115889, XM_014107362, XM_014115438, XM_014118084, XM_005641206, XM_014108750, XM_859725, XM_536590, XM_005627848, XM_005628593, XM_845104, XM_014118561, XM_005627854, XM_857191, XM_014119459, XM_003432483,
XM_005631052, XM_014109779, XM_005622570, XM_014116658, XM_544061, XM_005616569, XM_014118560, XM_005641008, XM_005639206, XM_005641007, XM_014115890, XM_014115252, XM_003640247, XM_014119457, XM_005627859, XM_538149, XM_005635832, XM_014113012, XM_014111041, XM_014110126, XM_536491, XM_536288, XM_014111000, XM_014108042, XM_014116661,
XM_014117655, XM_014115892, XM_014118563, XM_538266, XM_014121149, XM_014119019, XM_014118559, XM_005628606, XM_005639202, XM_014118562, XM_014110170, XM_014118089, XM_014110369, XM_005639340

microRNA: cfa-miR-539
